Organism: Canis lupus familiaris
Source: Gene Ontology annotations
Aspect: biological process
Evidence codes: IBA biological aspect of ancestor; IEA electronic annotation

Genes annotated directly (1):
- PFKM (phosphofructokinase, muscle): involved in, IEA; IBA

Genes annotated directly: involved in, IEA (7):
A0A8I3PH64, FBP1, FBP2, GFPT1, GFPT2, PFKL, PFKP

Further genes annotated to more specific terms (1):
MPI

GO term: fructose 6-phosphate metabolic process
The chemical reactions and pathways involving fructose 6-phosphate, also known as F6P. The D-enantiomer is an important intermediate in glycolysis, gluconeogenesis, and fructose metabolism.
Identifier: GO:0006002
Synonyms: fructose 6-phosphate metabolism
Parent terms: is a organophosphate metabolic process; is a carbohydrate derivative metabolic process
Child terms with annotated genes: mannose to fructose-6-phosphate catabolic process (1)
